large labellar taste bristle
Drosophila melanogaster, Alliance of Genome Resources curated wild-type expression

Largest of the three main labellar taste bristle types, it is approximately 35 micrometers long (Shanbhag et al., 2001). These taste bristles contain the sensory dendrites of four gustatory receptor neurons (Shanbhag et al., 2001), with mostly invariant receptor expression (Weiss et al., 2011; Jaeger et al., 2018), and one mechanosensory neuron (Shanbhag et al., 2001). The gustatory neurons can respond to sugars, salt and water (Meunier et al., 2003; Fujishiro et al., 1984). Large taste bristles do not respond to bitter stimuli and their gustatory receptor neurons do not express the bitter receptor Gr66a (Weiss et al., 2011).

Identifier: FBbt:00007411
Synonyms: L-type sensillum; long labellar taste bristle; lTB
Parent terms: is a labellar taste bristle; part of labellar cap
Child terms with annotated genes: L-type sensillum L1 (8); L-type sensillum L2 (6); L-type sensillum L3 (9); L-type sensillum L4 (9); L-type sensillum L5 (10); L-type sensillum L6 (8); L-type sensillum L7 (10); L-type sensillum L8 (8); L-type sensillum L9 (9)

Genes expressed here (8):
- Desi (Desiccate): (adult stage, in situ reporter)
- Gr61a (Gustatory receptor 61a): (adult stage, in situ reporter) PMID:25702577
- Gr64b (Gustatory receptor 64b): (adult stage, in situ reporter) PMID:25702577
- Gr64c (Gustatory receptor 64c): (adult stage, in situ reporter) PMID:25702577
- Gr66a (Gustatory receptor 66a): (adult stage, in situ reporter) PMID:27145030
- Ir47a (Ionotropic receptor 47a): (adult stage, in situ reporter) PMID:25123314
- Ir56b (Ionotropic receptor 56b): (adult stage, in situ reporter) PMID:25123314
- Ir76b (Ionotropic receptor 76b): (adult stage, in situ reporter) PMID:23766326

Further genes annotated to more specific terms (10):
- Gr64e (Gustatory receptor 64e)
- Ir56d (Ionotropic receptor 56d)
- Gr39a (Gustatory receptor 39a)
- Gr22c (Gustatory receptor 22c)
- Gr28a (Gustatory receptor 28a)
- Ir94e (Ionotropic receptor 94e)
- Gr5a (Gustatory receptor 5a)
- Gr64f (Gustatory receptor 64f)
- Gr59b (Gustatory receptor 59b)
- Gr22f (Gustatory receptor 22f)
